# protein-glutamine gamma-glutamyltransferase activity

Organism: Xenopus tropicalis
Source: Gene Ontology annotations
Aspect: molecular function
Evidence codes: IBA biological aspect of ancestor; IEA electronic annotation

Catalysis of the reaction: L-glutaminyl-[protein] + L-lysyl-[protein] = [protein]-L-lysyl-N(6)-5-L-glutamyl-[protein] + NH4+. This reaction is the formation of the N6-(L-isoglutamyl)-L-lysine isopeptide, resulting in cross-linking polypeptide chains; the gamma-carboxamide groups of peptidyl-glutamine residues act as acyl donors, and the 6-amino-groups of peptidyl-lysine residues act as acceptors, to give intra- and intermolecular N6-(5-glutamyl)lysine cross-links.

Genes annotated directly (4):
- bpil.2 (bactericidal permeability increasing protein like gene 2): enables, IBA
- LOC116407999: enables, IEA
- tgm3l.8 (transglutaminase 3 like, gene 8): enables, IEA
- tgm7 (transglutaminase 7): enables, IEA

Genes annotated directly: enables, IEA; IBA (12):
- epb42 (Erythrocyte Membrane Protein Band 4.2)
- f13a1 (coagulation factor XIII, A1 polypeptide)
- LOC100488471 (protein-glutamine gamma-glutamyltransferase 4)
- tgm1 (transglutaminase 1)
- tgm2 (transglutaminase 2)
- tgm3l (transglutaminase 3 like gene 1)
- tgm3l.2 (transglutaminase 3 like, gene 2)
- tgm3l.4 (transglutaminase 3 like, gene 4)
- tgm3l.7 (transglutaminase 3 like, gene 7)
- tgm4 (transglutaminase 4)
- tgm5 (transglutaminase 5)
- tgm6 (transglutaminase 6)

Identifier: GO:0003810
Synonyms: fibrinoligase activity; TGase activity; transglutaminase activity
Parent terms: is a aminoacyltransferase activity; is a catalytic activity, acting on a protein
